Organism: Homo sapiens
Source: Enrichr library Rummagene signatures
Set type: gene sets mined from supplementary tables of open-access papers
Resource: https://rummagene.com/

Labelled down (65):
- CLYBL (citramalyl-CoA lyase)
- NRG1 (neuregulin 1)
- CACHD1 (cache domain containing 1)
- CNTNAP3 (contactin associated protein family member 3)
- TAGLN3 (transgelin 3)
- FZD3 (frizzled class receptor 3)
- FRZB (frizzled related protein)
- FHDC1 (FH2 domain containing 1)
- CER1 (cerberus 1, DAN family BMP antagonist)
- CDV3 (CDV3 homolog)
- SLC23A2 (solute carrier family 23 member 2)
- GDPD2 (glycerophosphodiester phosphodiesterase domain containing 2)
- FAT1 (FAT atypical cadherin 1)
- OCLN (occludin)
- SLC7A11 (solute carrier family 7 member 11)
- VAT1L (vesicle amine transport 1 like)
- EPHA7 (EPH receptor A7)
- PTPRZ1 (protein tyrosine phosphatase receptor type Z1)
- CNTNAP3B (contactin associated protein family member 3B)
- OLIG3 (oligodendrocyte transcription factor 3)
- LRRTM1 (leucine rich repeat transmembrane neuronal 1)
- CD24 (CD24 molecule)
- ZNF608 (zinc finger protein 608)
- ATP6V1B1 (ATPase H+ transporting V1 subunit B1)
- SLC35F1 (solute carrier family 35 member F1)
- ODAD2 (outer dynein arm docking complex subunit 2)
- VASH2 (vasohibin 2)
- HES3 (hes family bHLH transcription factor 3)
- IQGAP2 (IQ motif containing GTPase activating protein 2)
- USP44 (ubiquitin specific peptidase 44)
- PAMR1 (peptidase domain containing associated with muscle regeneration 1)
- PAPPA (pappalysin 1)
- ZIC5 (Zic family zinc finger 5)
- LGR4 (leucine rich repeat containing G protein-coupled receptor 4)
- F2RL1 (F2R like trypsin receptor 1)
- SLC7A8 (solute carrier family 7 member 8)
- CNTNAP3C (contactin associated protein family member 3C)
- PREX2 (phosphatidylinositol-3,4,5-trisphosphate dependent Rac exchange factor 2)
- DAZL (deleted in azoospermia like)
- UGT8 (UDP glycosyltransferase 8)
- FRAT2 (FRAT regulator of Wnt signaling pathway 2)
- DAZ4 (deleted in azoospermia 4)
- EGF (epidermal growth factor)
- ZIC2 (Zic family zinc finger 2)
- CNKSR3 (CNKSR family member 3)
- TM4SF1 (transmembrane 4 L six family member 1)
- SOX21 (SRY-box transcription factor 21)
- DAZ1 (deleted in azoospermia 1)
- DAZ2 (deleted in azoospermia 2)
- JAG1 (jagged canonical Notch ligand 1)
- DAZ3 (deleted in azoospermia 3)
- NRIP3 (nuclear receptor interacting protein 3)
- LRP2 (LDL receptor related protein 2)
- POLR3G (RNA polymerase III subunit G)
- FHOD3 (formin homology 2 domain containing 3)
- LRIG3 (leucine rich repeats and immunoglobulin like domains 3)
- LRIG1 (leucine rich repeats and immunoglobulin like domains 1)
- PIK3C2B (phosphatidylinositol-4-phosphate 3-kinase catalytic subunit type 2 beta)
- DOCK11 (dedicator of cytokinesis 11)
- OTX2 (orthodenticle homeobox 2)
- ATP1A2 (ATPase Na+/K+ transporting subunit alpha 2)
- CRABP1 (cellular retinoic acid binding protein 1)
- PPP1R9A (protein phosphatase 1 regulatory subunit 9A)
- PYGM (glycogen phosphorylase, muscle associated)
- SP8 (Sp8 transcription factor)

Gene set: PMC9899501-NIHMS1869252-supplement-Table S4.xlsx-REACTOME DOWN 2 5-PAX3
Study: PMC9899501
